Organism: Arabidopsis thaliana
Source: Plant Cistrome DAP-seq (O'Malley et al. 2016) (part 1 of 2)
Assay: DAP-seq on PCR-amplified, unmethylated leaf genomic DNA
Peaks: 16024
Target rule: peak summit from 1,000 bp upstream to 200 bp downstream of the gene start

Genes with a peak near their start (5141):
LOG3, AT4G01090, AT4G22850, RPL10B, AT3G16800, MNS3, AT5G40680, ATGLR1.2, APS3, CHIA, AT3G24570, AT5G24940, OPCL1, FRU, EDA16, AT1G21200, ADK1, IRE1A, STO, LAP6, ABCG4, mMDH1, AT5G46325, SEC, FBW2,
LAC3, AT4G35589, CSLC5, AT3G19615, RGF7, AT4G17740, BPM5, AGP11, AT5G03550, INT4, AT4G25580, AT3G12030, MYB98, AT4G01870, AT1G69730, CPK2, AT1G65550, AT1G15125, GLR3.3, DTA4, AT3G17500, AT3G11420, SK 11, AT3G18790, ABCG30,
PBA1, BGLU5, AT1G71200, AT3G28243, AT5G04020, RPT2b, AT4G18460, LCR6, AT1G66800, AT3G29680, PnsL4, AT4G04480, BIO1, IAGLU, PGLP2, AT4G32000, AT5G61400, AT5G48657, AT1G71070, AT4G22230, MYA1, MEE38, AtHB23, AT2G43630, AT3G24070,
AT1G16640, CNGC17, RABA6b, CYP705A6, AT5G28000, AT1G17600, AT5G51410, AT3G21530, MSRB2, SRF3, AT5G59350, AT4G36700, VAMP723, AT1G20640, AT1G12211, AT2G23200, PRX52, SIB2, SHI, AT3G29305, BETAG4, TAS1C, JAZ1, Nek7, NHX5,
AT1G04390, MIR390a, SYP112, AT-HF, AT1G28375, AT2G03010, ELP2, AT3G08600, ACA2, PDAT, AT5G53690, AT1G70810, iPGAM2, AT2G38410, VDAC3, UTR1, FOA1, RDUF1, PRP40C, RAP2.9, AT3G52120, AT1G31220, AME3, AT1G23510, DWF4,
AT3G18930, CHR17, AT1G29160, AT2G46375, MEE9, AT1G26771, ECA2, NIP3;1, VPS25, AGP4, AT5G06660, OWL1, AT1G27180, AT5G65490, KT2/3, AT4G32360, rps15ab, AT4G00342, XTH18, AT3G52905, ATK2, AT2G41170, LECRKA4.1, MO1, AT1G13750,
AT1G70200, AT4G17660, AT2G19050, AT3G17140, AT1G50580, AT4G18205, AT3G60290, AT3G60770, SRS5, RPB5E, MUTE, DML1, DRT101, AT1G06840, AT4G22110, AT3G48209, PSKR1, AT2G43220, AT1G12760, AT2G44030, AT2G37240, AT1G77200, AT1G04360, AT3G62988, AT4G25370,
AT5G48780, AT1G04990, RTFL8, AT5G02330, CYP81D8, AT4G18100, AT1G04540, AT5G23490, AT5G54240, AT5G44900, AT4G38410, AT4G16105, AT1G76820, AT2G07760, AE7, AT4G38040, Tudor1, AT3G45420, AT5G39490, AT2G01400, AT5G17080, AT3G25030, CYP81H1, CUC3, VPS45,
AT3G24068, PEX19-1, AT2G37000, AT4G27810, UGT72E1, AT5G11220, AT5G16980, AT2G29250, AT5G16110, CYP705A22, UGT72B3, DOG1, MAPKKK13, AT1G28260, UCL1, LBD35, AT2G01818, AT1G61910, TOC1, TIP4;1, PP2A-3, AT2G28990, AT4G27852, AT1G74448, THX,
AT1G11370, AT5G12300, AT1G30016, JAX1, AT5G26673, DD46, AT5G67410, TSD2, AT5G61560, DMS11, AT2G43371, AT1G78830, AT2G32340, ANL2, TCTP, AT3G49370, RABH1c, RLK1, TH8, AT1G53635, AT1G62110, AT4G36268, LARP6c, AT4G16050, AT1G01990,
BG1, PUP8, CNGC3, AKR4C10, HVA22B, AT4G08691, AT3G45180, NCS1, AT2G43386, AT5G65166, DUF 10, EIF4B1, AT2G41790, AT3G23360, KCS7, AT1G28135, AT5G19920, AT2G27315, AT2G28590, ATCSA-1, CSN6B, RLP22, AT2G44660, AT5G04730, AT1G62450,
AT1G16930, UBP16, AT5G48690, AT4G18900, AT5G57040, EXO70E2, CAM9, AT2G21010, MLO6, AT2G13550, AT2G32090, ABCC12, AT2G26050, AT4G14350, AT1G11030, AT2G26360, CLE14, AT3G07590, AT1G54420, LCR37, AT3G33187, AT1G14200, NIT4, WRNEXO, LTP12,
AT3G27240, LACS4, AT3G61010, AT5G27238, AT3G20160, RAB7A, AFB4, AT3G47550, AT2G30740, AT3G48450, AT4G17100, SIS, AT5G40080, DIN2, AT1G59960, MYB3R-3, MYB101, AT3G28250, AT4G39630, AT5G39365, AT5G57760, AT3G56230, AT5G11027, AT3G21590, RECA2,
AT3G62330, AT2G16510, AT1G70209, ACS, AT5G55132, HO4, AT5G49945, ARC3, AT5G43175, AT5G05420, AT5G06190, AT4G22800, XBAT34, AT3G48860, AT5G53230, PHT1;7, VGDH2, AT5G54370, SNOR37-2, AT5G48140, BHLH100, AAT1, AT1G15885, AT5G23900, AT4G15053,
CYP702A3, AT1G58225, AT5G40410, AT4G22165, YSL2, AT5G62140, AT4G05140, AT4G35733, AT1G76350, CLE6, AT1G11040, AT5G03360, AT2G04650, AT1G68945, AT2G45850, AT2G44600, AT1G67130, AT4G08360, AT4G28703, AT5G38610, TPS12, SSP, AT3G16552, AT2G46535, AT1G04420,
AT5G05010, AT3G42550, AT1G52720, AT1G24485, AT1G04480, AT5G53380, BTI1, PSAD-2, AT5G46070, NOP10, AT3G20460, AT5G28210, AT4G12735, AT1G50280, PHT1;3, ETFQO, AT3G27470, AT3G19800, PAS2, AT4G11400, AT5G38900, MIR169h, TMKL1, AT3G55720, AT2G39530,
AT4G29450, LAG13, ZAR1, AT3G58600, TCP14, GA2OX4, CRK21, AT5G57720, AT4G35380, AT4G16500, AT4G38140, SEP1, CYP96A5, TPR10, LpxD1, DRP4A, AT2G28460, AT5G41560, NAGS2, AT1G67920, AT2G30780, AT3G44180, AT1G45246, AT3G04320, AT3G57620,
AT3G05160, AT1G51840, AT4G22285, ACD6, NodGS, CKI1, AT3G10590, AT5G39770, AT2G17110, AT1G50740, AT1G67050, PHT4;3, AT4G24130, RHS19, XEG113, CYP706A1, QWRF6, AT1G03730, AT4G04985, AT3G23690, GALS3, AT1G36970, AT3G23370, FQR1, WAKL2,
AT4G32870, AT1G63522, LYM3, CAX5, SC35, AT3G46850, CPT, AT4G31320, AT3G28480, AT1G21590, SHN2, AT3G52830, SLP2, AT1G05700, CIPK22, LSM3A, AT4G11690, PR-1-LIKE, AT4G20470, AT4G12290, AT1G61420, APG12B, LAZ1, MTPA1, AT4G27840,
AT3G08910, AT5G65920, AT5G10690, PHYB, ADR1, CYP705A12, AT5G54220, NCLPP7, AT5G49760, AT3G22275, AT3G29000, CINV2, AT3G62320, MIF3, AT4G13615, AT3G57740, SAMDC, AT2G40745, AT1G54700, AT1G21540, scpl26, AT4G02405, HD1, PDK, AT3G13030,
AT4G23610, AT1G50440, AT3G55410, PUP12, TRM24, emb1027, PCB2, AT3G21650, AT4G27300, AT1G14205, AT5G23750, AT1G10745, AT3G28550, AT4G31860, AT1G15350, STP1, AT1G54410, CDPK19, AT1G73860, AT5G01130, AT4G34800, AT3G09040, MEK1, DRIP1, UGT84A1,
AT2G34950, AT1G65907, CYP71B7, AT4G17700, AT5G42880, LHCA2, AT1G17910, AT3G55790, AT2G19710, AT1G54450, AT3G56390, AT2G05140, AT4G20160, CLPP6, AT3G62070, AT5G37450, AT5G59790, NF-YB12, IBM1, SPP1, AT3G25600, AT5G58784, G6PD5, AT4G19095, DL1C,
AT1G32720, AT2G24735, AT1G02020, AT4G38060, AT5G38600, AT1G05450, AT2G30180, AT3G13800, AT1G11930, AT2G18162, AT5G63080, AT5G67040, KAS III, AT2G31945, AT3G47670, AT5G65880, PIRL6, AT5G66480, AT5G12930, ARFA1E, AT5G59600, AT5G62460, AT1G01770, SYP32, AT5G42010,
PRXCA, AT3G60540, AT4G39820, AT3G06778, AT1G03030, UGT85A1, AT5G18360, AMT1;1, RALFL22, AT5G25450, AT5G11070, NDF5, TGA3, AT4G15545, CAD1, ACA1, AOX1A, PP2A-2, UBP1B, MLO12, AT4G34555, AT3G18620, BGAL16, PIP5K3, ABCB4,
AT3G50550, AT4G22810, AT5G04760, AT4G12010, UPS3, PHT3;2, AT4G38405, AT3G25090, AT1G24430, AT1G22330, AT5G37980, ABCA6, AT5G04320, HA7, AT1G76440, AT1G15670, AT3G61750, AT3G46110, DHAR3, AT5G13940, MLO15, AT1G43005, AT2G17723, AT3G27416, AT5G15030,
PRK1, AT2G30650, HMG1, AT5G55440, AT5G39020, AT1G56460, AT4G38350, AT5G51800, MYB80, IWS1, IDA, AT1G55450, AT1G78190, AT3G61160, AT2G45406, AT3G46150, AT5G02890, ACO3, AT4G31790, GLP9, MIR447a, AT1G76450, ACO2, AT1G09060, AT3G12150,
GSTL1, EXPA17, AT5G47600, WAKL4, AT3G11395, AT5G14020, AT3G27910, AT3G46710, AT1G23840, AT3G14140, PAPP2C, AT4G27220, AT2G41090, PRP40A, AT4G39900, AT4G20460, SLAH4, AT4G30660, AT2G35380, AT3G21755, NHO1, CYP705A1, AT4G33740, ISU1, PLDBETA1,
AT4G24430, AT3G51540, AT3G13820, AT5G63020, UVH1, AT5G17000, AT1G30260, AT4G11355, LOG7, AT1G69520, SULTR1;2, AT3G47830, CYP71B34, AT3G06220, OCT3, AT1G55045, NAC094, AT1G76610, SRS, AT3G61755, AT3G44060, CEL3, CDC45, AT4G36390, AT1G71740,
AT1G28840, AT3G55920, AT2G15640, AT1G56120, AT5G55055, AT5G08310, RABH1e, AT5G56260, AT1G48550, AT5G05430, AT1G51810, AT1G06700, AT4G38545, AT4G35120, AT2G22942, AT2G35850, NPR4, TOPP2, AT1G15400, AT1G12938, LQY1, AT1G34360, ZWI, WRKY29, MAGO,
GSL09, AT3G55710, AT2G39865, SNX2b, AT1G14600, AT2G46380, PSY1R, HRS1, DREB2C, YUC9, RPS2, EMB2788, AT1G60420, AT4G13550, RPT6A, CYP71, BSL1, PROPEP4, LYK5, QWRF9, AT5G02240, AT4G18501, AT5G48660, AT1G51370, PUX3,
AT1G23120, AT5G60310, AT5G16010, GH9B10, AT3G58520, ABCB16, AT5G42785, emb2739, CYP71B2, AT1G66360, AT5G50000, AT3G47543, AT4G14320, AT1G19390, CRK19, AT4G10450, AT1G66920, AT5G38320, AT5G19350, YLS8, ACS5, AT3G46540, LUL4, DABB1, XTH12,
AT5G38212, AT1G53350, AGT2, AT3G54925, EMB1687, AT1G48510, AT5G47970, AT3G15534, LPA1, AT1G63830, AT3G47090, PUB45, AT5G28463, AT1G52000, ATPMEPCRC, AT5G56770, SLK3, AT5G25260, LOG4, AT4G24420, AT4G14615, AT4G28775, AT5G02680, AT5G14090, AT1G12030,
AT1G15030, IRX14-L, PYM, MLH1, AT1G17860, MIR864, AT1G75210, AT2G40010, AT3G23160, AT3G53080, AT4G39830, AT2G17043, AT4G00160, AT2G30850, SK8, CWINV2, CYP71B14, AT5G06740, AT3G21351, AT5G53742, AT4G22870, GLP4, emb2170, CPK7, AT5G38910,
AT3G21980, emb2410, AT3G16175, AGL57, GPCR, AT5G54780, AT3G04854, AT1G77810, HBP1, AT1G09645, IPT9, AT4G21450, AT1G07870, AT4G39110, AT3G63450, ASA1, HMT-1, RHA1, AT5G57400, ULP1A, SCN1, LBD20, ERO1, ATCHX8, AT4G22620,
AT1G57790, AT3G02840, GLYI8, VCL1, LOV1, AT4G15075, POB1, KUP9, AT3G07580, AT3G51220, AT2G41980, AT5G04860, AT4G08990, AT2G33435, AT1G44920, MIR399f, AT5G55450, AT4G37550, AT1G24230, AT4G01895, RGXT2, SOG1, nMAT1, XRCC2, AT1G63860,
AT3G02880, AT5G65980, AT5G45490, SZF1, RWA2, AT5G27140, RTL1, 4CL1, AT5G55970, AT5G04160, AT3G59310, AGF2, CKX4, GAE3, AT3G51265, RAP2.7, AT1G05675, AT3G57280, AT2G31981, AT5G48560, HEMG2, AT5G67630, MYB2, AT4G24975, AT2G22370,
AT5G07940, ASN3, ECT7, AT5G46650, EDL3, AT3G01322, AT2G25950, AT5G54620, PDF1, AGL95, AT5G44380, AT4G25090, CER7, AT1G71710, AT2G38550, PCS2, emb2738, AT4G24780, HB5, AT3G45660, AT5G63900, AT3G18640, CKB3, AT5G45840, AT5G07135,
AT5G66790, AT1G68872, AT1G65690, AT3G14390, AT3G45910, AT3G21080, AT1G57690, AT3G59300, PGM, OFP4, AT3G02070, AT5G36925, AT5G67150, AT1G10400, AT2G45360, AT1G27150, AT5G12120, AT1G78915, AT2G07362, AT4G36500, DREB19, AT5G51590, AT1G72790, SCRL9, AT4G22666,
AT1G65483, AT5G58000, NF-YB1, AT1G44970, AT3G62280, BAM7, WAKL6, AT3G48570, EXO70H7, AT5G55150, AT2G43990, AT1G67820, AT1G64500, AT5G43570, AT3G26440, AT5G44730, AT2G16530, scpl40, CYP78A8, AT1G72880, AT2G31710, NUC-L2, AT5G20045, BRG3, AT2G02730,
AT4G23330, AT1G73970, AT1G17640, LARP6a, AT5G15870, RLP9, PK1B, AT2G32020, AT5G59770, GSTU23, GSTF7, PGSIP3, AT3G18060, AT1G23110, AT1G60010, CSD2, AT5G39010, AT5G16880, ENODL5, AT2G46930, AT5G22450, AT5G61660, AT4G01960, AT3G27120, AT2G02060,
AT5G48465, AT1G53710, AT3G13062, MUM2, AT2G21340, TOP3A, PGL4, PUB17, HAP13, CTF2A, AT5G05598, UVR8, MEA, GOS11, AT2G24693, MGT5, SPPL4, AT3G52700, AT1G63600, AT2G15670, AT5G03380, WRKY42, LOH1, HB-7, MDHAR,
AT3G26934, ACLA-3, WRKY25, AT3G19370, VAP27-1, AT2G27590, AT4G14190, CIL, AT3G12040, AT1G73655, AT4G31000, AT2G46493, AT5G39370, AT2G44580, MGP3, AT2G37585, AT5G44470, CBR, AT1G45242, AT4G38520, DEL1, AT5G64180, AT2G44020, pEARLI4, HAE,
VOZ1, ECHIA, DIN9, CHX6A, AT4G27620, AT1G31175, AT3G22800, AT4G08740, AT1G03740, AT2G24170, AT3G25400, AT4G33160, Fh5, AT5G44400, AT3G55550, AT5G35732, AT3G13650, RLK902, OPT4, AT2G17525, GSTU22, HAG2, AT4G26880, AT1G51823, KMS1,
NTMC2T4, AT5G22780, AT1G07485, AT4G21700, AT2G44198, AT5G60070, EDA6, AT4G19460, NAI2, MPK3, LCR38, AT1G33900, AT3G10250, AT1G70630, AT1G56085, AT4G23510, HLL, AT5G05990, AT3G17225, AT3G13432, AT2G41600, AT4G20150, MGT1, AT1G24148, PHT1;2,
SLP3, VTE1, AT3G60470, FEZ, HIT3, FUT6, AT3G04890, AT3G12620, AT4G34150, WRKY33, AT5G24610, AT1G21520, ERF14, AT1G50730, CYP86A2, NiaP, AT5G08695, AT3G01760, MYB120, PROPEP2, AT4G27280, AT4G22840, AT1G09040, EDA9, LEA,
SYP123, AT2G33950, AT4G05018, AT2G34210, AT1G75280, AT2G16592, AT4G37560, AT5G65950, RLP48, AT2G36885, AT1G02810, AT1G34320, AT3G46990, AT1G65010, AT5G25320, AT3G51940, AT1G26200, AKRP, GSA1, HRD, AT3G13226, RABA1e, EMB1290, THH1, AT1G53610,
PERK10, AT1G77420, AT5G39520, AT5G09800, AT3G21960, AT2G35790, WRKY35, AT3G10330, NUDT20, AT5G35580, UKL2, GLR2.4, AT2G17036, AT4G25290, AT5G53990, ALPHA-VPE, MYB19, PDE337, AT4G00905, AT2G42900, CSN5A, AT5G61470, AT5G11290, U2.2, AT4G09090,
ERF13, AT1G54880, AT1G21060, LUT2, AT5G65750, AT4G37710, RECA1, COBL1, IIL1, IP5PII, AT5G60530, AT3G43402, EXO70H2, AT3G28830, AT4G17940, AT2G36090, MIR862, AT2G29995, RRP41L, AT1G18390, AT3G55140, AT4G28706, HIT1, GATA4, RLP2,
mtACP2, AT1G55830, AT3G11500, AT4G33760, AT4G08960, AT4G39235, AT1G01115, AT4G10510, LCR43, RABH1d, AT2G43150, AT2G32295, AT1G67460, AT3G04360, AT3G06750, PDE149, ACBP4, AT4G19610, AT1G33970, ENGase85A, AT5G06560, AT1G52710, AT4G18500, AT2G44200, bZIP19,
MPK2, AT4G28330, GR-RBP6, AT5G44290, AT4G00520, AT4G27120, AT1G67635, AT1G56540, AT4G36660, LYK4, LCR80, BG5, AT5G44590, AT1G47400, AT3G44326, AT1G31390, AT1G11540, AT5G55100, CNGC11, NRPB10, AT1G65850, AT5G38905, BGL2, AT3G17150, AT3G11850,
AT2G46620, AT3G48480, PHYE, AT1G76780, AT3G61770, AT1G19880, AT1G17780, CLV1, AT2G14255, AT3G01720, AT1G74750, AT3G44230, SULTR4;1, WRKY15, AT1G52565, SYP42, AT5G58540, SKdZeta, AT1G68300, AT1G05085, AT4G14746, AT2G23270, DWA2, AT5G05113, RL5,
CES101, PLL1, AT5G19630, AT3G50665, ARFA1F, BGAL12, UBP4, CNGC8, AT1G13000, GH3.1, AGL97, AT3G15357, TCP9, LRX1, AT4G37230, CB5-E, CRL, RUB1, AT4G24805, AT5G54855, AT4G22980, FOLT1, AT3G27400, AT4G17215, AT1G16100,
AT4G11860, AT3G63460, AT2G43690, AT3G24490, AT5G64541, AT3G46470, AT3G10720, MSI1, RLP30, AT5G63085, AT5G02021, AT4G32100, AT1G74360, PUM23, SAE2, EDA11, AT2G33850, AT1G80910, CYP71A18, AT1G23140, AT1G35330, AT5G04780, RL1, AT2G45670, GATA14,
NUDT10, AT1G36622, COX17, AT3G20360, ILL3, AT1G45240, GLP5, AT3G27110, RKD3, EIF2, AT4G38690, CYP86A1, AT3G57760, AT1G69710, WOL, LSF1, SETH2, ROC4, HSP17.6A, AT2G35640, ABCD1, KCS12, scpl46, TAS2, AT2G37310,
AT1G56500, AT3G01870, AT3G57958, FTM1, AT5G23510, AT3G44700, AT4G01335, AT3G47100, LCR85, AT3G13770, AT2G39518, TBL10, RPL12-C, AT1G13680, AT2G34000, AT1G66440, AT1G51820, AT1G28180, AT2G17140, CDKB2;1, HRB1, AT4G22530, AT3G60270, UVH3, AT4G09880,
AT5G58750, AT1G32020, AT2G41451, NAC102, DL1B, CRCK1, ETR2, AT1G44020, RABA1b, Cand1, HBP5, AT3G18779, ABCG42, EER4, JAC1, AT3G04220, POL, AT5G05050, SUVR1, AT3G45190, PPC1, AT1G14650, AT2G43780, MYB10, AT5G07800,
AT1G22403, AT5G54062, PRA1.G2, AT3G03500, AKN2, KOM, MPK6, AT3G58795, CER4, AT4G18425, AT2G22160, AT5G44582, AT5G13500, MEE47, AT4G36960, AT1G27530, AT1G52870, AT4G10220, AT3G61400, AT3G29033, AT1G26930, AT4G39270, ZIP3, TTR1, MAP65-4,
OEP7, DG1, AT2G36410, AT5G44820, MAP2A, AT4G40020, AT3G59570, AT1G71530, AT4G07940, AT1G72860, AT5G54820, AT4G23620, ATCES1, AT1G60783, MIR395f, AT1G68140, CCP3, AT2G28450, AT4G21240, GLP10, AT4G38560, AT2G29790, AT1G64840, AT2G45730, APC8,
AT3G13437, AT1G15890, SIP1A, AT3G29785, AT3G09930, AT2G32580, YSL3, NUDT6, AT5G01940, HDG1, AT5G63200, AT1G48200, PPX2, ROH1, AT2G14878, AT2G31345, EXPA23, NRT1.9, MIR416, AT4G03290, AT5G11090, AT1G72220, AT4G27870, AAP6, TPS04,
AT1G70740, PHS1, AT4G04090, AT1G19410, AT5G03140, DES-1-LIKE, AT3G45220, AT4G13180, AT4G24070, AT3G24450, AT1G22720, AT2G38250, AT3G55050, AT1G11300, BBX8, AP3, AT2G30766, RHB1A, CR4, TAG1, AT1G61450, URE, NPC1, IAA34, AT3G04721,
AT1G49580, AT1G68080, AT4G31760, EFR, AT3G57730, AT1G70250, GulLO2, AT5G60370, AT2G04170, AT2G22230, PCNA1, AT2G13665, AT1G74220, AT1G68400, AT3G12650, AT2G14635, AT1G04171, AT4G28780, AT1G73325, AT1G76380, AT1G26100, AT4G19645, AT1G51645, AT5G56745, AT5G01960,
AT1G19210, AT3G22350, AT4G10500, AT3G01820, ELF4, GONST4, ckl4, AT1G21326, AT1G13609, CDEF1, AT1G04501, CYP81D1, APG2, AT5G13890, AT1G79030, AT1G05920, ECR1, AT3G57790, PTAC3, TAF4B, AGL66, AT3G50751, AT1G12500, EDE1, AT3G12410,
AT1G72175, AT2G44010, AT3G18210, AT3G48420, STP4, HB-2, AFO, AT3G02560, RKF1, AT2G45060, AT1G80450, BHLH92, AT2G28960, AT5G24250, COBL7, CPB, AT4G38070, AT1G26690, AT2G01990, IMPA-5, BGLU46, AT3G45093, WAK2, AT2G22580, AT4G10613,
CYP82C3, AT1G55700, LBD21, AT1G15600, AT2G40260, Tic32-IVa, AT1G18850, AT3G16880, AT3G61389, PFA-DSP3, AT5G09876, AT5G60750, AT3G44805, DIC2, TLP9, AT3G14740, scpl14, WRKY24, AT3G29431, AT3G06950, SCAMP4, AT4G16530, EML1, BXL3, AT1G30990,
TEJ, AT5G28320, AT4G02200, MIR407, AT5G40348, AT1G28510, CHX16, GAMMA-H2AX, AT4G13190, AT4G31520, AT1G29560, TIM50, AT1G67430, AT5G42330, AT1G73530, MIZ1, AT2G18980, AT5G18500, AT5G57000, A/N-InvD, AT1G59910, AT1G06120, AT1G49870, DSS1(V), AT3G03845,
AT4G27657, PARG2, AT1G48780, AT5G48770, UNE14, AT5G56590, AT1G23560, RAP2.10, AT1G78180, AT1G51920, AT5G13440, AT1G52680, ATSTE14B, AT2G46494, AT2G16870, AT2G02570, AT1G63820, AT1G26390, AT5G01750, rps15ae, AT4G21720, SMC6A, CYP76C7, AT4G01180, MIR393a,
AT3G53235, AT1G61270, LEA14, AT2G10970, AT5G50760, AT1G10530, AT3G19790, AT5G09300, DAR6, AT3G26930, AT5G62560, UGT76C2, CMPG2, AT2G26160, AT5G09345, UCC2, AT5G45540, AT5G62770, RLP3, CNGC9, AT5G10570, AT2G23520, AT3G01472, AT4G16660, MEE39,
AT5G20950, AT4G22640, AT3G57640, AT5G15660, PMEI1, AT2G42690, EBS1, AT2G22650, AT5G12110, RER1, AT2G39540, HLECRK, AT1G56060, ERCC1, AT5G66240, PGR3, AT5G14710, AT4G01735, AT2G17760, AT5G64830, AT1G11620, ALA3, AT1G63750, APC3, AT3G48080,
AT2G29150, NSP2, MLO14, AT3G10750, AT5G40590, BZIP49, HB17, AT5G65535, ABCE3, AT2G05910, AT5G48605, CCH, AT3G55310, AT2G01010, SDR3, AT4G19865, AT1G52900, RAB1A, AT5G55060, AT5G06990, AT5G55460, MCA2, GRP2B, AT2G17055, AT1G07330,
LEA7, AT1G61475, AT3G43890, AT1G17230, GPP1, DLAH, TI1, AT1G72090, AT4G08380, CYP705A20, AT1G01660, AT5G18210, MKK4, AT3G46340, AT3G62110, AT1G28710, AT2G04740, AT5G47380, AT5G25930, AT1G14686, AT1G48970, AT5G16170, AT1G05950, DHAR2, AT1G78780,
MYB23, PP2-B1, SD1-29, AT1G08210, AT1G06070, AT3G57750, AT2G34380, GSTT1, QWRF7, AT1G52780, AT3G54780, AT3G50900, TRFL10, AT4G38820, AT3G18460, AT1G23710, NRPB12, CRK2, AT1G65900, EDA8, AT3G44718, CCOAMT, RALFL2, AT2G29600, UBC33,
AT5G54460, AT4G35710, EXPA21, MMD1, AT2G27390, scpl23, MYB4R1, GH9B17, GSTU8, AT5G66600, SAUR21, AT5G23405, IAA19, FRD3, SAC3B, AT3G21352, VPS26A, AT2G01740, AT2G18420, AT1G30060, AT4G03285, AT3G54500, PPI2, DUF8, AT1G06135,
AT1G06790, AT5G46950, AT1G30550, AT5G49525, p24delta5, MIM, NIP2;1, ARA12, AT3G57340, AT2G36255, CBP60G, AT3G58720, LBD40, RK1, PUM13, AT3G19430, AT1G21070, AT5G24680, AT3G22430, GR-RBP5, BOB1, AT1G25460, AT1G27170, WRKY22, AT2G36026,
YLS9, AT5G08520, KAT3, AT1G21560, OASC, ATB' GAMMA, AT5G47700, AT4G25315, HDR, ATOBGM, AT1G24420, PAKRP1, AT5G10695, AT5G37070, AT2G36600, RLP5, PSK3, AT1G61620, AT1G61550, AT4G26480, AT3G59800, AT2G26190, AT1G30660, AT3G04545, AT2G04300,
AT4G22320, AT1G23000, MPK20, HIK, AT4G18950, AT3G56610, AT3G53810, GalAK, AT1G77620, NS1, AT1G79600, AT4G28160, GEA6, AT1G32570, GATA27, AT2G06090, AT4G15885, ACLA-1, KIPK, PYL7, SPX4, AT5G14105, AT5G01870, SSI2, BIN2,
AT3G06890, AT5G25270, AT2G12461, DCP5, AT3G06630, eIFiso4G1, AT4G14305, AT1G29180, AT1G61105, AT4G09130, AT5G10150, AT3G19360, SC3, AT4G32960, AT5G01610, RPL4, AT5G24040, AT3G20640, AT5G36210, AT4G28460, CNI1, AT3G56750, AT4G18680, AT3G54100, SYN1,
AT5G44550, NTT1, SDR5, AT2G47550, AT2G43580, AT3G19010, CRK15, AT1G26410, AT4G07990, AT1G09520, AT5G52800, AT5G35200, AT1G58602, PGIP1, AT4G25740, OCT6, AT5G51620, GLIP5, AT5G44090, AT3G52060, AT4G08690, AT5G58720, AT4G24644, AT1G45238, APO2,
AT1G07940, AT3G01830, AT4G10720, AT2G26380, AT2G42110, SYP111, BARD1, AT5G54760, QS, AGL44, ZIP9, AT3G62735, MIR399c, AT4G01880, AT5G48430, AT2G20835, AT4G32630, AT5G02670, AT1G09370, ABA2, MUB4, FZR2, AT3G06880, AT1G43910, Pol{lambda},
DIN4, AT1G56553, PME1, GH9B1, AAO3, AT4G25900, PSD1, AT3G23145, AT5G03610, AT1G05170, AT5G42740, AT1G11470, AT5G61180, AT5G51830, AT4G26340, AT3G10195, GCS1, AT1G77932, AT3G59210, AT4G24300, AT1G70185, AT5G18150, AT4G36430, AT5G61990, AT1G09600,
AT5G22460, AT5G10455, MIR860, DUO1, AT4G15610, NUDX25, AT1G35461, AT1G03290, AT4G37030, AT5G45780, GPX3, AT5G35380, AT3G02200, AT1G70880, AT2G33585, AT2G18670, HAOX1, AT5G42830, CYP83A1, AT1G75200, AT4G12840, AT1G07310, AT2G45290, AT5G60390, AT4G12170,
AT3G13594, ATATH8, PIP2A, AT3G59695, IDD2, FLA14, TBL42, AT2G28410, AT3G43250, AT5G12420, AT3G02270, AT1G32585, AT5G26617, AT3G48440, CT-BMY, AT1G31270, AT1G60900, HSP23.6-MITO, AT3G44630, MSRB8, IDH-VI, AT1G09160, AVA-P4, TGG1, DCAF1,
ETG1, RLP7, NFU1, AT3G45710, AT1G61490, AXR4, AT5G64790, AT5G37490, AT1G51805, TSBtype2, AT5G44920, AT4G12090, AT4G16400, AT5G57035, AT4G34300, AT3G07210, AT5G25530, AT2G43590, AT5G40855, AT1G10050, LPPepsilon1, GSTU28, ADSS, AL4, AT1G20380,
GK-1, AT2G19700, AT4G09850, AT3G58300, AT5G39200, alpha-ADR, AT1G03660, BAK1, RALFL30, AT1G07702, AT2G28200, GSTF12, HINT4, NYE1, AGO4, AT5G60570, AT1G29730, AT5G26050, AT3G53170, AT2G12290, CRR4, WIP2, RANBP1, GASA1, LBD19,
PnsB4, IAA14, XT2, AT2G47200, AT1G44760, AT5G64540, AT1G33610, ALB1, AT5G19300, AT3G49055, AT2G25870, ABCG16, AT3G49610, AT5G44306, AT4G13110, AT1G33475, AT3G17920, MKK2, GOS12, AT1G35365, AT4G10750, AT1G32950, AT4G12600, AT3G11825, DUR3,
POLA2, AT3G01230, PDIL5-4, CRK5, AT1G73810, IAA2, WRKY20, PLC9, MIR870, PLA2A, AT5G03370, ATCS, AT1G19380, RSW10, AT1G63580, XBAT33, AT4G25030, AT4G05470, AT3G01327, RPM1, NTMC2T5.2, G3Pp3, AT3G58830, AMT1;3, AT1G53330,
LUH, GATA13, AT4G36140, CYP71B23, AT5G47229, LGT5, AT3G45851, AT1G14260, AT4G34280, AT1G18720, HB32, SWP, NST-K1, ATL15, NAC005, AT1G01980, WAKL7, ATERDJ2B, AT2G25355, AT4G11610, AT1G50180, AT3G27150, AT1G44940, AT1G58060, AT4G08670,
AT5G47710, AT3G19663, RLP23, COS1, TRM3, FRUCT5, AT2G05755, AT1G70590, CLT1, AT5G38270, NdhS, NUDX27, AT1G75710, AT1G30730, AT5G21110, GLB1, AT3G59765, NSL1, AT5G04310, AT3G57630, AT3G26010, AT3G54390, AT1G61610, AT1G61470, AT3G02250,
AT1G77815, AT1G11920, AT5G41740, RGLG1, AT3G23685, DRL1, AT3G44960, AT1G73740, AT5G54150, AT2G04115, AGL91, AT1G10652, VMA10, AT5G60720, AT2G39415, CRR22, AT3G15111, AT3G09050, AT1G67310, AT3G06780, AT1G72900, AT1G14820, CTEXP, PUB14, SHH1,
PHO2, AT1G66080, AT1G70420, HAM2, AT4G23540, AT2G22795, AT1G72950, RK3, CRK24, AT4G24265, AT1G21730, AT3G11745, AT1G26380, AT5G65540, AT1G28750, AT1G14550, AT3G03590, AT5G48700, AT3G51890, AT1G48220, AT1G64680, AT1G48640, AT5G26150, MIR166e, AT5G11250,
AT1G48330, AT5G41071, AT4G39580, AT3G21460, DEK1, ABCG35, AT2G29340, AT1G80690, AT1G16740, AT3G22723, AT2G42510, AT4G09630, AT2G35250, U2.5, AT3G30840, GCT, TBL30, AT1G12990, GCL2, AT4G16355, ALG10, EMB3137, AT1G15090, AT5G60280, AT1G62270,
AT2G34330, ABCB24, AT3G13500, AT4G27850, AT2G47630, AT1G07170, DRB5, AT4G22310, PUB23, AGP3, TT10, AT1G03590, AT4G24160, VPS28-1, AT5G07400, AT3G07930, AT1G69570, AT5G62710, AT5G08680, AT5G39450, AT3G05152, UBA 2, AT4G23520, PHT4;6, AT1G51620,
AT5G13970, AT5G41750, bZIP2, AT4G33590, AT3G04990, AT3G23510, AT5G39581, AT4G14370, SULTR3;2, AT3G26950, AT1G57720, MIR158a, AT2G38680, AT5G45000, AT4G22785, TOC34, AT4G00893, AT2G44000, AT5G63168, PRN, CYP705A2, AT2G14160, AT2G23321, AT2G42030, CYSC1,
AT1G71000, AT2G42020, AT1G53200, AT1G47810, AT5G42670, AT5G44720, AT5G17570, LOX3, AT4G34180, CSN6A, AT1G45244, MYB16, KT1, AT3G05545, AT3G47110, CYP82C2, AT5G19680, SGT1A, AT5G40860, APC2, EXO70F1, PP2-A2, AT3G57960, AT1G76600, VSR5,
AT5G41670, AT2G33940, scpl35, AGP2, AT3G09030, AT5G23989, AT5G28823, CLE1, AT1G07473, VLN4, AT4G26380, LOL2, GRP17, AT1G26470, AT5G06540, AT5G48130, AT3G57370, UGT71D1, AT5G18590, RPS15, AT5G15550, ORP4A, AT1G11500, AT4G25020, KEA4,
ARI12, AT5G07330, AT3G61763, ZIP2, AT5G47620, AT1G19470, FLS4, AT5G07630, AT4G33985, AT1G31490, CARB, NKS1, AT5G17110, ACL5, AT5G57910, WRKY62, AT1G07200, CRK22, AT3G01740, AT3G02790, ALD1, AT2G32840, AT1G55460, LCR59, TOM22-V,
AT4G31420, IQD24, AT4G22860, RRA3, AT1G30755, AT1G63740, AT2G46735, AT4G24730, PUB22, AT1G17350, AT2G19010, AT1G68110, ATSYTF, NAC052, SOFL1, CYCA3;3, AT5G14160, AT1G74840, AT3G52580, GAD4, GPX7, AT1G36095, AT3G51330, NF-YA4, AT4G11845,
GTF2H2, EPS1, RS31, PEX5, AT5G66053, AT4G28380, DOT4, AT2G31862, TTL4, AT3G20350, EDA24, AT1G23100, AT5G10740, AT3G05150, PA200, AT5G10540, MYB58, SOS4, AT4G16090, PUP7, MGT6, RPS1, AT4G33820, AT5G33330, AT4G18823,
AT5G61100, CYP705A33, AT2G38160, AT1G04645, AT5G18630, AT1G28815, AT1G16445, LCR58, AT2G43620, PAO3, VSR4, AT2G33890, AT3G12640, UBC16, AT5G25080, AT2G32520, AT5G17960, SAUR63, AT2G19060, AT3G28700, ABCC11, AT5G15610, AT1G67270, AT2G04070, BASS2,
AT1G68730, AT4G22520, AT5G22560, AT4G04370, AT1G24620, SULTR3;1, AT5G65533, AT2G19210, AT2G39650, BFN1, AT5G59270, MIR169n, AT3G11920, AT5G28010, HOL2, AT2G08986, UGT73B4, GRXC1, CRK13, CYP88A3, AT1G36030, AT4G12370, AT5G40090, AT4G14280, CK1,
AT1G11185, AT2G42350, AT1G62320, AT1G63230, UNE2, AT1G60830, AT3G01331, AT1G69550, RGF1, CSLA02, AT1G17850, AT5G01950, AT5G64100, HAC5, AT5G53030, MLO10, SPL12, AT3G21338, EDA36, AT4G03020, AT5G48175, UXS3, AT3G47150, AT3G24518, KU80,
AT5G07650, AT2G34910, AT4G16162, AT5G07080, HTA2, AT4G38100, AT1G68935, AT1G10340, FAH1, AT2G20562, AT5G55056, AT1G58055, AT4G36470, GH9B16, AT3G27845, ATL2, AT2G32170, MIR779, HSFA3, FLS2, AT1G09195, AT2G09795, AT4G33060, WOX4, AT4G17910,
AT5G24316, AT5G59990, AT3G07320, AT1G25390, AT1G19025, AT4G31200, AT3G52500, AT4G28740, AT1G74780, TPP, MEE32, SKIP16, AT2G33960, AT3G60700, AT4G25170, AT3G02590, AT1G53935, CYP71A16, WAKL5, AT3G12977, AT5G06480, RGLG2, NEK5, AT5G49555, SAG21,
AT2G24620, AT3G23190, AT1G10040, AT3G63360, MIR829, MYB15, NIT3, AT3G28190, AGP6, AT2G37190, AT5G48775, RLP26, AT3G42970, AT3G11250, AT3G51180, AAE18, AT4G16563, AT1G60670, AT5G14460, 5PTase14, SSE1, AT3G10430, AT5G48540, AT1G33880, AT3G43291

Regulon: WRKY29 binding targets
Family: WRKY
Product: WRKY family transcription factor
GEO sample: GSM1925704
